Acetylcysteine
Homo sapiens, Harmonizome dataset DrugBank Drug Targets

Link: http://www.drugbank.ca/drugs/DB06151
Set type: drug
Association: protein-drug associations by manual literature curation
Measurement: association by literature curation

Genes (12):
ACY1, CHUK, GRIN1, GRIN2A, GRIN2B, GRIN2D, GRIN3A, GSS, IKBKB, SLC22A6, SLC7A11, SLCO1B1
